GO term: large ribosomal subunit rRNA binding
Species: Rattus norvegicus
Database: Gene Ontology annotations
Description: Binding to large ribosomal subunit RNA (LSU rRNA), a constituent of the large ribosomal subunit. In S. cerevisiae, this is the 25S rRNA.
Identifier: GO:0070180
Synonyms: 25S rRNA binding; LSU rRNA binding
Parent terms: is a rRNA binding
Child terms with annotated genes: mitochondrial ribosomal large subunit rRNA binding (4)
Aspect: molecular function
Evidence codes: IBA biological aspect of ancestor; IDA direct assay; IEA electronic annotation; ISO sequence orthology

Genes annotated directly (12):
- Rpl23al9 (ribosomal protein L23A like 9): enables, IDA PMID:1894596; IDA PMID:6759166
- Rpl17 (ribosomal protein L17): enables, IDA PMID:6759166
- Rpl12 (ribosomal protein L12): enables, IDA PMID:8530386; IDA PMID:9013569; IBA
- Rpl37a (ribosomal protein L37A): enables, IDA PMID:6759166
- Rpl23al7 (ribosomal protein L23A like 7): enables, IDA PMID:1894596; IDA PMID:6759166
- LOC120095270 (60S ribosomal protein L12-like): enables, IDA PMID:8530386; IDA PMID:9013569
- Rpl23a (ribosomal protein L23A): enables, IDA PMID:1894596; IDA PMID:6759166
- Ddx55 (DEAD-box helicase 55): enables, IEA; ISO
- Rpl19 (ribosomal protein L19): enables, IDA PMID:6759166
- LOC102555453 (60S ribosomal protein L12-like): enables, IDA PMID:8530386; IDA PMID:9013569; IBA
- Rpl23al6 (ribosomal protein L23A like 6): enables, IDA PMID:1894596; IDA PMID:6759166
- Rpl23al1 (ribosomal protein L23A like 1): enables, IDA PMID:1894596; IDA PMID:6759166

Genes annotated directly: enables, IBA (9):
Bop1, LOC100359613, LOC108350588, Mrpl11, Pes1, Rpl12l2, Rpl23, Rplp0, Rplp0l1

Further genes annotated to more specific terms (4):
- Mterf4 (mitochondrial transcription termination factor 4)
- Mtg2 (mitochondrial ribosome-associated GTPase 2)
- Nsun4 (NOP2/Sun RNA methyltransferase 4)
- Rpusd4 (RNA pseudouridine synthase D4)
